Organism: Xenopus laevis
Source: Alliance of Genome Resources disease annotations
Evidence codes: IEA electronic annotation

Associated genes (2):
- vdr.L (vitamin D receptor L homeolog): implicated via orthology, IEA based on VDR (Hsa)
- vdr.S (vitamin D receptor S homeolog): implicated via orthology, IEA based on VDR (Hsa)

Disease: peptic esophagitis
INFLAMMATION of the ESOPHAGUS that is caused by the reflux of GASTRIC JUICE with contents of the STOMACH and DUODENUM.
Identifier: DOID:13976
Synonyms: Peptic Esophagitides; peptic reflux disease; Reflux Esophagitides; Reflux Esophagitis; reflux oesophagitis
Parent terms: is a esophagitis; is a peptic ulcer disease
